Phenotype: enlarged exocytic vesicles present in increased numbers
Species: Schizosaccharomyces pombe
Database: PomBase single-locus phenotype annotations
Description: A physical cellular phenotype observed in the vegetative growth phase of the life cycle in which cells contain more exocytic vesicles than normal, and the vesicles are larger than normal.
Identifier: FYPO:0002655
Synonyms: additional enlarged exocytic vesicles present; enlarged exocytic vesicles present in greater numbers; enlarged exocytic vesicles present in increased numbers during vegetative growth; enlarged exocytotic vesicles present in increased numbers; extra enlarged exocytic vesicles
Parent terms: is a exocytic vesicles present in increased numbers; is a enlarged exocytic vesicles

Genes whose perturbation gives this phenotype (1):
- for3 (formin For3): for3delta (deletion, microscopy) PMID:21899677
